ZNF621 (zinc finger protein 621)
Homo sapiens, ChEA3 tissue library, brain

Content: genes co-expressed with the factor in samples of this tissue

Co-expressed genes (300):
HTN1, POTEC, TIGD1, AKR1B15, PARP15, RDH16, RP11-749H20.3, AP002962.1, GALR1, KCNE4, CFAP69, ZC3H11D, TECRL, ACSM2A, ZNF471, CYSLTR1, KLRD1, ARHGAP15, TPH2, AL023806.1, SLFN12L, DELEC1, CLN5, LDHAL6CP, RP11-453N18.1,
SPATA6L, KYNU, KIR3DX1, GADL1, NXNL2, CTCFL, BAZ2B, TNFRSF9, F2RL3, ASTN2, REXO1L1P, RP11-153M7.3, ALPK1, TCAF2, CTD-2554C21.2, TMEM212, DYNAP, C4BPB, XAF1, RP11-484L7.2, PUS7L, SFT2D2, ERVW-1, FMO5, HELB,
ABCC9, ATP10B, ANKRD10, AC008072.1, PDE6A, EFCAB3, RP11-568K15.1, MYLK3, CCDC125, EYS, SLC22A25, TOGARAM2, TRAPPC3L, ACOT11, LINC02898, WDPCP, EPPIN, SHISA9, PCDHA4, CPN2, ANKLE1, LILRB4, FCRL5, HTRA4, MORC4,
RP11-455G16.1, EFHC1, TMEM154, OPHN1, RP11-286N22.8, FAM241A, CSNK1A1, APOL4, ZNF292, TMEM236, LY9, SLC30A2, TMEM182, INSL6, LECT2, SRSF6, TAC4, FRK, RPAP2, CHD9, MCTP2, CFLAR, ZNF562, ADH4, CCDC122,
NHSL1, CLEC4E, AMD1P4, MYOM3, HTN3, ABCA9, OLA1P3, IGFL4, PKD1L2, ORC4, SHC4, C1orf56, CATSPERB, CCDC169, GCSAML, REV3L, LCLAT1, ZSCAN30, HSD17B2, FSIP2, TP53BP1, MAP1B, SHISAL2A, GIPR, VNN3P,
TFPI, DPYSL2, NIBAN3, APOL6, ANKRD20A19P, PATE4, CASP14, IKZF3, MDM4, CAPS2, CA5B, ASB3, RP1-76C18.1, SULT1C5P, TCF23, CTC-281F24.3, RASEF, NPAP1, RP5-1000K24.2, RANBP17, SULT1B1, MMS22L, FNTA, ITK, TEX35,
SLC14A2, ZNF286A, TPTEP1, REL, SCART1, POLR2J3, NCMAP, SACK1F, PLIN5, CRACR2A, ASB4, FBXO15, RP11-9J18.1, MCOLN2, INTU, THUMPD1, MIPOL1, KCNA7, DAAM1, EIF4E, RP11-307A17.2, RP11-526A4.1, MRPL42, ADGRE2, WHAMMP3,
EFCAB6, SPTLC3, ACSM2B, THRAP3, UGGT2, WTIP, HCAR1, AL365202.1, POU5F2, KANSL1L, RGPD5, GABPB2, IYD, FYB2, RP11-536C10.3, KDM5A, SNRPGP10, KCNE1, ARID1B, KLF8, ODF2L, STRN3, RP11-386I23.1, SREK1, AGO3,
SAR1B, NOX5, NBPF20, ABCA6, RP11-460G11.2, NBPF14, CSPG4P12, PPP1R12A, SLC5A1, PCDHGA8, ADAM32, PPP1CB, FBXO48, TMEM33, PPIP5K2, RAD52, ZNF638, FAM228B, CYB5R5, GBP4, GTF2IP7, RNF125, TAS2R4, ASCC1, PHIP,
ADGRF1, DCLRE1C, KCNK6, ZNF670-ZNF695, C4orf36, NOPCHAP1, FER1L5, FAM110B, B4GALNT2, RBM6, ATP9B, SIGLEC10, GLIPR1L2, UGT2A1, CYSLTR2, TBC1D32, NBPF19, STAG3L3, CCL28, CCDC30, ABHD12B, PCMTD1, CHP2, VPS13B, CDC42BPA,
WFDC11, RBPJ, IQCF3, MCOLN3, WTAP, CNOT2, TOR1AIP2, ABCA17P, DDX5, GGT6, RP11-44F14.1, RP11-402K9.1, ASPA, OCLN, SOX6, PTEN, PTPN7, PRRG4, NBEAL1, BCLAF1, POU2AF1, C6orf62, FCRL1, ERO1A, CIROZ,
FNIP1, NCKAP1L, DOCK8, OPRM1, GSTO2, C2orf81, MDS2, SZT2, ARID4A, CFTR, SYNE3, TEX9, ZNF518A, MIER1, LYL1, TET2, WSB1, AKAP13, RP11-124L9.2, MTPAP, PLA2G7, NANOG, SOX9, OR7D2, BLOC1S6
